Organism: Mus musculus
Source: Mouse Genome Informatics, Mammalian Phenotype annotations of single-gene genotypes

Genes whose perturbation gives this phenotype (1):
- Nrg3 (neuregulin 3): Nrg3<ska>/Nrg3<ska> PMID:10723730

Phenotype: increased mammary gland number
greater than the expected number of the specialized accessory gland of the skin of mammals that secretes milk
Identifier: MP:0009721
Synonyms: increased breast number; increased Brustdruese number; increased glandula mammaria number; increased Lactiferous gland number; increased lactiferous gland number; increased Lobe of breast number
Parent terms: is a abnormal mammary gland number
